Organism: Homo sapiens
Source: Enrichr library Rare Diseases AutoRIF Gene Lists
Set type: genes associated with a disease
Resource: https://amp.pharm.mssm.edu/geneshot/

Genes (147):
PRNP, TG, F2, FH, CD44, CXCR4, CBS, NAT2, C9, RD3, DCTN1, STAR, HLA-DRB1, ATP13A2, SLC6A3, LRRK2, NPC2, PRKN, NMS, SLA, VIM, CPM, CA4, RAN, MYB,
MCC, FKBP4, CHMP2B, NUCLEOLIN, TREM2, NMB, AFP, GAL, TBK1, CRH, MBP, TANK, PTPN1, HDAC6, UBB, GBA1, TRH, STRADA, PIR, ADRA2A, SLCO1A2, SPG7, GSK3B, MOK, KIN,
PDC, FUS, CYP2D6, BCHE, SQSTM1, GRN, MAPT, MYC, VCP, CHAT, COMT, CASP3, CIT, TLE5, PINK1, RHO, CLU, FAS, TST, LARS1, FBXO7, MAK, EGFR, ZHX2, MAF,
MSC, MSN, C4B, CIC, GLA, NPC1, CRHR1, AIDA, MAP2, GAN, PTEN, MRS2, IGLON5, MALL, C5, CA1, PSEN2, UBC, ABR, FMR1, NSF, COQ2, SOD1, TARDBP, ATXN2,
EIF2AK3, NTS, SNCA, HSPB1, ADNP, PHF1, FAU, APP, POLE, ECD, HLA-DQB1, TPPP, HCRT, PARK7, ASL, MAL, BDNF, PALM, GFAP, CHI3L1, ACE, MOBP, KY, C9orf72, NAPB,
COIL, CA2, HP, NGF, BCR, STH, ANG, ERG, LAMP1, STX6, POMC, CDK5, BAD, PSEN1, PANK2, REN, HMOX1, GPI, APOE, TMEM106B, PICALM, SCD

Gene set: Progressive supranuclear palsy
